Organism: Rattus norvegicus (genes given as human orthologs)
Source: Harmonizome dataset MoTrPAC Rat Endurance Exercise Training
Set type: tissue sample
Association: gene-tissue sample association by differential expression of gene across tissue samples
Measurement: gene expression by RNA-seq

High expression (1):
MAP2K3

Low expression (3):
PNPLA2, MBOAT7, SPTBN2

Set: t53-cortex_male_2w
rat tissue sample identified by [tissue]_[sex]_[age in weeks] (Molecular Transducers of Physical Activity Consortium)
